regulation of DNA strand resection involved in replication fork processing
Canis lupus familiaris, Gene Ontology annotations

Any process that modulates the frequency, rate or extent of DNA strand resection involved in replication fork processing.

Identifier: GO:0110026
Parent terms: is a regulation of DNA metabolic process
Regulates: regulates DNA strand resection involved in replication fork processing
Child terms with annotated genes: negative regulation of DNA strand resection involved in replication fork processing (1)
Aspect: biological process
Evidence codes: IBA biological aspect of ancestor; IEA electronic annotation

Genes annotated directly (1):
- ZNF365 (zinc finger protein 365): involved in, IBA; IEA

Further genes annotated to more specific terms (1):
- DYNLL1 (dynein light chain LC8-type 1)
